Organism: Mus musculus
Source: miEAA, miRTarBase mature

microRNAs (4):
mmu-miR-181a-5p, mmu-miR-223-3p, mmu-miR-541-5p, mmu-miR-693-5p

microRNA set: Glcci1
